# resistance to chemicals: increased (glucose)

Organism: Saccharomyces cerevisiae S288C
Source: Saccharomyces Genome Database phenotype annotations

Genes whose perturbation gives this phenotype (2):
- RTC3 (Rtc3p): overexpression, classical genetics PMID:19217680
- HSP26 (chaperone protein HSP26): overexpression, classical genetics PMID:19217680

Parent terms: is a resistance to chemicals: increased
